neuronal cell body
Drosophila melanogaster, Gene Ontology annotations

The portion of a neuron that includes the nucleus, but excludes cell projections such as axons and dendrites.

Identifier: GO:0043025
Synonyms: neuron cell body; neuronal cell soma
Parent terms: is a cell body; part of somatodendritic compartment
Child terms with annotated genes: neuronal cell body membrane (5); perikaryon (31)
Aspect: cellular component
Evidence codes: HDA high-throughput direct assay; IBA biological aspect of ancestor; IDA direct assay; IEA electronic annotation; IMP mutant phenotype; ISS sequence or structural similarity

Genes annotated directly (94):
- CalpA (Calpain-A): located in, IDA PMID:7823949
- Dcp-1 (Death caspase-1): located in, IDA PMID:21267420
- Lis-1 (Lissencephaly-1): located in, IDA PMID:11056531
- Cdk5alpha (Cdk5 activator-like protein): located in, IDA PMID:10837225
- CCKLR-17D1 (Cholecystokinin-like receptor at 17D1): located in, IDA PMID:22331845
- armi (armitage): located in, IDA PMID:16413491
- brat (brain tumor): located in, IDA PMID:23884941
- RpL10 (Ribosomal protein L10): located in, IDA PMID:17470283
- Pdfr (Pigment-dispersing factor receptor): located in, IDA PMID:17369364
- RabX4 (RabX4): located in, IDA PMID:22844416
- sn (singed): located in, IDA PMID:22764047
- Pdf (Pigment-dispersing factor): located in, IDA PMID:29174887
- kra (krasavietz): located in, IDA PMID:17409115; IDA PMID:19571116
- nompC (no mechanoreceptor potential C): located in, IDA PMID:23222543
- Rab35 (Rab35): located in, HDA PMID:22000105
- Pdi (Protein disulfide isomerase): located in, IDA PMID:17470283
- bel (belle): located in, IDA PMID:17470283
- Efhc1.1 (EF-hand domain containing 1.1): located in, IDA PMID:21835885
- Snmp1 (Sensory neuron membrane protein 1): located in, IDA PMID:18653762
- Rab2 (Rab2): located in, HDA PMID:22000105
- shrb (shrub): located in, IDA PMID:25676218
- Rab3-GEF (Rab3 GDP-GTP exchange factor): located in, IDA PMID:27022630
- Myo10A (Myosin 10A): located in, IDA PMID:18045836
- pcm (pacman): located in, IDA PMID:21267420
- Rab5 (Rab5): located in, HDA PMID:22000105
- Rab19 (Rab19): located in, IDA PMID:22844416
- robo1 (roundabout 1): located in, IDA PMID:12592406
- X11L (X11L): located in, IDA PMID:23658195
- Dnai2 (dynein, axonemal, intermediate chain 2): located in, IDA PMID:26608786
- RabX6 (RabX6): is active in, IBA | located in, IDA PMID:22844416
- path (pathetic): located in, IDA PMID:26063572
- Imp (IGF-II mRNA-binding protein): located in, IDA PMID:24656828
- didum (dilute class unconventional myosin): located in, IDA PMID:22105348
- Nmnat (Nicotinamide mononucleotide adenylyltransferase): located in, IDA PMID:26616331
- rsh (radish): located in, IDA PMID:21422168
- Rab1 (Rab1): is active in, IBA | located in, HDA PMID:22000105
- futsch (futsch): is active in, IBA | located in, IDA PMID:17646657
- SH3PX1 (SH3 and PX domain containing 1): located in, IDA PMID:26567222
- Rab4 (Rab4): located in, IDA PMID:22844416
- br (broad): located in, IDA PMID:9647692
- mas (masquerade): located in, IDA PMID:8817456
- sNPF (short neuropeptide F precursor): located in, IDA PMID:19619547
- Nrg (Neuroglian): located in, IDA PMID:23658195
- Ten-m (Tenascin major): located in, IDA PMID:22425994; IEA
- Rab11 (Rab11): located in, HDA PMID:22000105
- rg (rugose): located in, IDA PMID:23100440
- erm (earmuff): located in, IDA PMID:29513217
- Apc2 (Adenomatous polyposis coli 2): located in, IDA PMID:17470283
- Trpgamma (Transient receptor potential cation channel gamma): located in, IDA PMID:26028119
- Rab6 (Rab6): located in, HDA PMID:22000105
- rpk (ripped pocket): located in, IDA PMID:23103192
- stau (staufen): is active in, IBA | located in, IDA PMID:17178403; IDA PMID:21267420
- hig (hikaru genki): located in, IDA PMID:25319684
- Ptp4E (Protein tyrosine phosphatase 4E): located in, IDA PMID:18237413
- Or83a (Odorant receptor 83a): located in, IDA PMID:15339651
- Neurochondrin (neurochondrin): located in, ISS
- Vps36 (Vacuolar protein sorting 36): located in, IDA PMID:25676218
- Rab7 (Rab7): located in, HDA PMID:22000105
- Ten-a (Tenascin accessory): located in, IDA PMID:22425994; IEA
- Rab23 (Rab23): located in, IDA PMID:22844416
- na (narrow abdomen): located in, IDA PMID:16364900
- Nak (Numb-associated kinase): located in, IDA PMID:22017988
- Ubr3 (Ubr3 ubiquitin ligase): is active in, IMP PMID:27331610
- Rab14 (Rab14): located in, HDA PMID:22000105; IDA PMID:22844416
- Fmr1 (Fragile X messenger ribonucleoprotein 1): located in, IDA PMID:28793261
- Catsup (Catecholamines up): located in, IDA PMID:21985068
- me31B (maternal expression at 31B): located in, IDA PMID:21267420
- Appl (beta amyloid protein precursor-like): is active in, IBA | located in, IDA PMID:23152602; IDA PMID:23658195; IDA PMID:8764652
- Lapsyn (Leucine-rich repeat activity-regulated protein at synapses): located in, IDA PMID:21422168
- Fbxl4 (F box and leucine-rich-repeat gene 4): located in, IDA PMID:29174887
- Dscam1 (Down syndrome cell adhesion molecule 1): located in, IDA PMID:17482551; IDA PMID:19211897
- Bace (beta-site APP-cleaving enzyme): located in, IDA PMID:23152602
- slo (slowpoke): located in, IDA PMID:17369364
- Zmynd10 (Zinc finger MYND-type containing 10): located in, IDA PMID:23891471
- Rab18 (Rab18): located in, HDA PMID:22000105
- ringer (ringmaker): located in, IDA PMID:27422099
- Akt (Akt kinase): located in, IDA PMID:24068890; IEA
- Sarm (Sterile alpha and Armadillo motif): is active in, IBA | located in, IDA PMID:22678360
- Gr21a (Gustatory receptor 21a): is active in, IBA | located in, IDA PMID:16402857
- smo (smoothened): located in, IDA PMID:24768000
- Rab8 (Rab8): located in, IDA PMID:22844416
- Rab39 (Rab39): located in, HDA PMID:22000105; IDA PMID:22844416
- ktub (king tubby): located in, IDA PMID:24068974
- fra (frazzled): located in, IDA PMID:12592406
- kcc (kazachoc): located in, IDA PMID:24971529
- Dfd (Deformed): located in, IDA PMID:9647692
- NetB (Netrin-B): located in, IDA PMID:29513217
- Pka-C1 (Protein kinase, cAMP-dependent, catalytic subunit 1): located in, IDA PMID:22140564
- Sac1 (Sac1 phosphatase): located in, IDA PMID:22042447
- Or23a (Odorant receptor 23a): located in, IDA PMID:10903570
- Pal1 (Peptidyl-alpha-hydroxyglycine-alpha-amidating lyase 1): located in, IDA PMID:15198673
- PICK1 (Protein interacting with C kinase 1): located in, IDA PMID:19757495
- Ir84a (Ionotropic receptor 84a): located in, IDA PMID:21964331
- Rab10 (Rab10): located in, HDA PMID:22000105

Genes annotated directly: is active in, IBA (56):
- Gr28a (Gustatory receptor 28a)
- Gr22c (Gustatory receptor 22c)
- Gr85a (Gustatory receptor 85a)
- Gr23a (Gustatory receptor 23a)
- klg (klingon)
- Gr22f (Gustatory receptor 22f)
- Gr33a (Gustatory receptor 33a)
- Gr22a (Gustatory receptor 22a)
- Gr2a (Gustatory receptor 2a)
- Gr66a (Gustatory receptor 66a)
- Gr59a (Gustatory receptor 59a)
- Gr98b (Gustatory receptor 98b)
- CG7166 (uncharacterized protein)
- Gr58b (Gustatory receptor 58b)
- SK (small conductance calcium-activated potassium channel)
- Gr36a (Gustatory receptor 36a)
- Gr97a (Gustatory receptor 97a)
- Gr59c (Gustatory receptor 59c)
- Gr10a (Gustatory receptor 10a)
- Gr57a (Gustatory receptor 57a)
- CG34353 (uncharacterized protein)
- Gr98c (Gustatory receptor 98c)
- Gr59f (Gustatory receptor 59f)
- Gr39a (Gustatory receptor 39a)
- Gr32a (Gustatory receptor 32a)
- Gr9a (Gustatory receptor 9a)
- Gr47a (Gustatory receptor 47a)
- Gr94a (Gustatory receptor 94a)
- Gr22d (Gustatory receptor 22d)
- Gr93b (Gustatory receptor 93b)
- Gr22b (Gustatory receptor 22b)
- Gr63a (Gustatory receptor 63a)
- Gr98a (Gustatory receptor 98a)
- Gr39b (Gustatory receptor 39b)
- Gr22e (Gustatory receptor 22e)
- Gr28b (Gustatory receptor 28b)
- Gr59e (Gustatory receptor 59e)
- Gr8a (Gustatory receptor 8a)
- Gr36c (Gustatory receptor 36c)
- Gr93c (Gustatory receptor 93c)
- Gr59d (Gustatory receptor 59d)
- Gr58c (Gustatory receptor 58c)
- Gr93a (Gustatory receptor 93a)
- Gr47b (Gustatory receptor 47b)
- wrapper (wrapper)
- Gr77a (Gustatory receptor 77a)
- Gr93d (Gustatory receptor 93d)
- Gr58a (Gustatory receptor 58a)
- CG13506 (uncharacterized protein)
- Gr98d (Gustatory receptor 98d)
- Gr89a (Gustatory receptor 89a)
- Gr43a (Gustatory receptor 43a)
- Gr10b (Gustatory receptor 10b)
- Gr68a (Gustatory receptor 68a)
- Gr36b (Gustatory receptor 36b)
- Gr59b (Gustatory receptor 59b)

Further genes annotated to more specific terms (27):
- Sh (Shaker)
- Tao (Tao)
- Trim9 (Tripartite motif containing 9)
- Shawl (Shaw-like)
- fne (found in neurons)
- Ir25a (Ionotropic receptor 25a)
- Shal (Shaker cognate l)
- bero (belly roll)
- S6kII (Ribosomal protein S6 kinase II)
- Glut3 (Glucose transporter type 3)
- Fsn (F-box synaptic protein)
- tok (tolkin)
- dock (dreadlocks)
- ple (pale)
- spn-F (spn-F)
- DAT (Dopamine transporter)
- Arl8 (ADP ribosylation factor-like 8)
- bol (boule)
- Shaw (Shaker cognate w)
- HDAC6 (Histone deacetylase 6)
- rogdi (rogdi)
- drl (derailed)
- SIDL (Shal Interactor of Di-Leucine Motif)
- hmw (hemingway)
- Rdl (Resistant to dieldrin)
- orb2 (orb2)
- Srpk79D (Serine-arginine protein kinase at 79D)
